potassium channel activator activity
Macaca mulatta, Gene Ontology annotations

Binds to and increases the activity of a potassium channel, resulting in its opening.

Identifier: GO:0099104
Parent terms: is a potassium channel regulator activity; is a channel activator activity
Aspect: molecular function
Evidence codes: IBA biological aspect of ancestor; IEA electronic annotation

Genes annotated directly: enables, IEA (4):
AKAP9, AKT1, FHL1, GNB1

Genes annotated directly: enables, IBA; IEA (4):
- LRRC26 (leucine rich repeat containing 26)
- LRRC38 (leucine rich repeat containing 38)
- LRRC52 (leucine rich repeat containing 52)
- LRRC55 (leucine rich repeat containing 55)
